Organism: Caenorhabditis elegans
Source: Gene Ontology annotations
Aspect: biological process
Evidence codes: IMP mutant phenotype

Genes annotated directly (3):
- dop-2 (Dopamine receptor 2): involved in, IMP PMID:23351035
- acr-15 (Acetylcholine receptor subunit alpha-type acr-15): involved in, IMP PMID:23351035
- acr-5 (Acetylcholine receptor subunit alpha-type acr-5): involved in, IMP PMID:23351035

GO term: cellular response to nicotine
Any process that results in a change in state or activity of a cell (in terms of movement, secretion, enzyme production, gene expression, etc.) as a result of a nicotine stimulus.
Identifier: GO:0071316
Parent terms: is a response to nicotine; is a cellular response to chemical stimulus
